Per1 (period circadian clock 1)
Mus musculus, TFLink, small-scale evidence

Targets (9):
- Clock (clock circadian regulator): inferred by curator [TRRUST]; PMID 10848603, 29087512
- Bmal1 (basic helix-loop-helix ARNT like 1): inferred by curator [TRRUST]; PMID 10848603, 29087512
- Fxyd5 (FXYD domain-containing ion transport regulator 5): inferred by curator [TRRUST]; PMID 23824961, 29087512
- Crem (cAMP responsive element modulator): inferred by curator [TRRUST]; PMID 23443664, 29087512
- Slc12a3 (solute carrier family 12, member 3): inferred by curator [TRRUST]; PMID 29087512, 24610784
- Bhlhe40 (basic helix-loop-helix family, member e40): inferred by curator [TRRUST]; PMID 23824961, 29087512
- Scnn1a (sodium channel, nonvoltage-gated 1 alpha): inferred by curator [TRRUST]; PMID 23824961, 29087512, 20868778
- Cry2 (cryptochrome circadian regulator 2): inferred by curator [TRRUST]; PMID 23824961, 29087512
- Egr1 (early growth response 1): inferred by curator [TRRUST]; PMID 29087512, 19616057
